Organism: Drosophila melanogaster
Source: Gene Ontology annotations
Aspect: biological process
Evidence codes: IBA biological aspect of ancestor; IDA direct assay

Genes annotated directly (2):
- slim (scruin like at the midline): involved in, IDA PMID:23102700; IBA
- Tao (Tao): involved in, IBA

GO term: positive regulation of stress-activated MAPK cascade
Any process that activates or increases the frequency, rate or extent of signal transduction mediated by the stress-activated MAPK cascade.
Identifier: GO:0032874
Synonyms: positive regulation of p38 MAPK signaling; positive regulation of p38 MAPK signalling; positive regulation of stress-activated MAPK signaling pathway; positive regulation of stress-activated MAPK signalling pathway; positive regulation of stress-activated MAPKKK cascade; positive regulation of stress-activated MAPKKK signaling pathway
Parent terms: is a regulation of stress-activated MAPK cascade; is a positive regulation of MAPK cascade; is a positive regulation of stress-activated protein kinase signaling cascade
Regulates: positively regulates stress-activated MAPK cascade
